Organism: Homo sapiens
Source: ChEA3 tissue library, ovary
Content: genes co-expressed with the factor in samples of this tissue

Co-expressed genes (300):
PLXNA3, AVPR1B, FAM209A, AC010646.3, CACNA1E, GGT3P, IGLV6-57, SPDYE13, RP1-228H13.2, PARD6G, KRTAP1-4, MESTP1, MRM3P1, FLT4, DAND5, TCF3P1, AKR1B1P8, CARD9, RP3-400B16.2, TLX1, PRKCD, CIMIP4, EVA1C, RP11-93I21.2, GRPEL2P3,
AC138649.1, TFAP4, ZC3H4, USP17L15, GARIN1B, RNF183, RP11-141C7.3, NTNG2, AC010642.2, RP1-161N10.1, OR7E22P, CBFA2T2, CAMK2A, TMEM190, ZBED1P1, RP11-395P16.1, SLC29A4P1, RP11-175B9.2, RP1-20N18.10, OR2A4, RP1-130G2.1, SSH3, RP11-1348G14.1, ERHP2, GASK1A,
ARNT, EIF3K, CSAD, TMPPE, ISOC2, RP11-20I23.1, CHST1, OR52E3P, CXorf51A, MX2, HSPB1, CNR2, GSTM5, HTR6, ERG, RP11-56P9.5, TLR12P, ZNF618, NOTCH4, SACK1E, RP11-444C12.1, TNS1, FBXO46, TUBA3D, RP11-206L10.8,
AC245100.1, RP11-457M11.6, DMPK, CTD-2192J16.24, ANKRD11, AC004076.9, ESPNP, ACE, FGD5, AC009237.8, ZNF223, PLXDC1, HSPA2, RCN3, RP1-292B18.1, HS3ST2, LPO, RP11-321N4.5, RNF151, RP11-216M21.1, CRHBP, VWF, TEX47, ZNF335, RP11-514P8.6,
RP11-727F15.14, KCNQ4, ZNF575, STK11IP, PNCK, TNFSF12-TNFSF13, INO80C, CDH8, DNAI7, RP11-216N14.5, RRP9, MRPL28, RP11-430H12.2, WIPI2, PPFIA4, AMBRA1, SLC46A1, MOV10, ELN, PHLDB1, ACD, ANKLE1, SLC27A3, RPL19P14, DDX3P1,
VEGFA, HSD17B3, TIMM29, KIAA1614, EMC10, NPAS3, IGFBP5, AQP6, SMARCC2, FNTB, CACNA1B, CTD-2574D22.6, MYO15B, MEGF6, PDGFRB, CYP4F32P, BTNL2, RP11-603B24.2, WNK2, C19orf44, CUL9, PPARGC1B, PARP3, ZNF774, XXBAC-BPG32J3.22,
CH507-9B2.1, RP1-283E3.4, SLC7A3, PTPRS, MSLNL, CLUHP3, CYP11B2, WT1, UTP3, ZNF70, JAG2, SLC15A3, RAB36, RP11-144M17.1, USE1, ZNF445, RPH3A, DNAJC19P1, KB-1592A4.16, ACTR1B, FTMT, PCNX3, SYS1-DBNDD2, SLC16A7, SLC6A16,
MS4A2, PLXNB1, HACE1, BAGE2, TSPAN9, SIN3B, KCNJ18, ASTN1, PRIMA1, ACCS, GTF2IRD2, MXD4, TMEM151B, NELFA, IRAK1BP1, LDB2, WASH6P, MTMR12, CTD-2349B8.1, LTBP2, ELOA2, RUNDC3B, RP4-701O16.5, CTD-2583A14.10, EHMT1,
SMARCB1, TBC1D3I, ABCB9, TMTC2, GMEB2, CTD-2302E22.5, CSF1R, EEF2K, ZSCAN25, STIM1, SBNO2, SOX13, INSR, DAB2IP, DPYSL5, SLFN5, SNX19, PBX4, PRICKLE3, OBSCN, METTL13, PLVAP, ARHGEF37, BEND3P3, CCDC120,
UCK1, RPL18AP2, COL15A1, MAPK10, SBK1, AC004813.1, PCDHA10, RBM47, CCT6A, DNASE1, ACACB, CD300E, MDGA1, EPHB6, STAB1, GRIK4, CDK5, MYCBPAP, ANKS1A, SYNE3, PYCARD, RP5-877J2.1, RPL31P20, RP11-305B6.1, DGLUCY,
SLC8A2, GGTLC1, SYMPK, RP11-1023L17.2, RP11-266I3.1, GAS1, EFEMP2, WDR13, RELCH, ACVR2B, CDK10, ACVRL1, NR2E3, TRIM24, IGSF9, FOXO3B, LST1, BMP8A, DLL4, ANAPC2, ESRP2, CPXM1, SLC39A6, RERE, DNAJC5,
CD180, PDLIM3, ZNF589, GARRE1, CIITA, GPRC5B, GABRE, IGHV3-7, FNDC1, KANK3, UTP25, BCR, ELMO3, ZNF793, LAT, SCGB2B2, GNG7, PGGHG, RP11-312A15.1, SDC3, C1QTNF5, NAV2, RPTOR, RP3-461F17.2, INSRR

Transcription factor: ZBTB7C (zinc finger and BTB domain containing 7C)
